positive regulation of protein localization to synapse
Rattus norvegicus, Gene Ontology annotations

Any process that activates or increases the frequency, rate or extent of protein localization to synapse.

Identifier: GO:1902474
Synonyms: positive regulation of protein localisation to synapse; up regulation of protein localisation to synapse; up regulation of protein localization to synapse; up-regulation of protein localisation to synapse; up-regulation of protein localization to synapse; upregulation of protein localisation to synapse
Parent terms: is a regulation of protein localization to synapse; is a positive regulation of protein localization
Regulates: positively regulates protein localization to synapse
Aspect: biological process
Evidence codes: IEA electronic annotation; IMP mutant phenotype; ISO sequence orthology

Genes annotated directly (4):
- Mapt (microtubule-associated protein tau): involved in, ISO
- Nlgn1 (neuroligin 1): involved in, IMP PMID:15681343; IEA
- Nlgn2 (neuroligin 2): acts upstream of or within, ISO | involved in, IMP PMID:15681343; IEA
- Nlgn3 (neuroligin 3): involved in, IMP PMID:15681343; IEA
